Phenotype: adult abdomen
Species: Drosophila melanogaster
Database: FlyBase phenotype annotations (phenotypic class, or the anatomical structure affected)
Description: Abdomen of the adult.
Identifier: FBbt:00003023
Parent terms: is a abdomen; is a adult tagma; part of adult postcephalic region
Child terms with annotated genes: adult abdominal segment (184); adult telson (28); adult abdominal superficial tracheal branch (3); adult abdominal fat mass (1); adult abdominal sensillum (39); adult external abdomen (162); terminalia (95); adult somatic muscle of abdomen (9)

Genes whose perturbation gives this phenotype (103):
- Abd-B (Abdominal B): Abd-B<iab6-HR2> PMID:1973385; Abd-B<iab6-R44> PMID:1973385
- abt (abnormal tergites): abt<1>
- Atg101 (Autophagy-related 101): Atg101<6h> PMID:30760524
- Axn (Axin): Axn<S044230> (somatic clone) PMID:10073940
- bcd (bicoid): bcd<CRISPR> PMID:38167241
- ber (berrytail): ber<1>
- bi (bifid): bi<omb-282> PMID:9367427
- brb (broad abdomen): brb<2>
- bre (bright eye): bre<1>
- Burs (Bursicon): Burs<Z1091> PMID:15242619; Burs<Z5569> PMID:15242619
- Bx (Beadex): Bx<A523> PMID:24566770
- Cdc37 (Cell division cycle 37): Cdc37<e1E> PMID:8020093
- Cdk1 (Cyclin-dependent kinase 1): Cdk1<216P> PMID:8020093; Cdk1<E1-24> PMID:8020093
- corto (corto): corto<420> PMID:9463384
- cpb (capping protein beta): cpb<unspecified> (somatic clone) PMID:16143599
- Cpes (Ceramide phosphoethanolamine synthase): Cpes<1> PMID:36713590
- crm (cramped): crm<32> (temperature conditional) PMID:21283785
- defl (deflated): defl<unspecified> (pharate adult stage) PMID:19326441
- dft (deformed tergites): dft<1>
- DptB (Diptericin B): DptB<A3> (conditional) PMID:37471548; DptB<KO> (conditional) PMID:37471548
- Drice (Death related ICE-like caspase): Drice<Δ1> PMID:16887831
- dss (disturbed segmentation): dss<1>
- en (engrailed): en<Es>; en<Δ1.5> PMID:27466807
- fm (fine macros): fm<1>
- fnc (fine chaetae): fnc<1>
- fry (furry): fry<02240> PMID:11526084
- ft (fat): ft<3> PMID:3417051; ft<1> PMID:3417051; ft<2> PMID:3417051
- ftz (fushi tarazu): ftz<Rpl> PMID:2876778; ftz<Ual2> PMID:2876778; ftz<Ual3> PMID:2876778; 1 more
- Gadd45 (Growth arrest and DNA damage-inducible 45): Gadd45<F17> PMID:33913484
- gr (gracile): gr<1>
- Grip (Glutamate receptor interacting protein): Grip<ex36> PMID:14729572; Grip<ex122> PMID:14729572
- hay (haywire): hay<nc2> PMID:12221129
- Hel25E (Helicase at 25E): Hel25E<3> (P-stage) PMID:9215899
- hfw (halfway): hfw<5>
- l(1)12Bb (lethal (1) 12Bb): l(1)12Bb<20-221> (female); l(1)12Bb<9-117> (female)
- l(1)adl16 (lethal (1) adl16): l(1)adl16<1> (heat sensitive) PMID:17246331; l(1)adl16<3> (heat sensitive) PMID:17246331
- l(1)G0219: l(1)G0219<G0219> (pharate adult stage)
- l(1)G0228: l(1)G0228<G0228> (pharate adult stage)
- l(1)G0356: l(1)G0356<G0356> (pharate adult stage)
- l(2)37Cd (lethal (2) 37Cd): l(2)37Cd<8> (dorsal) PMID:8683095; l(2)37Cd<2> (dorsal) PMID:8683095; l(2)37Cd<1> (dorsal) PMID:8683095; 12 more
- l(3)73Ag (lethal (3) 73Ag): l(3)73Ag<1> PMID:2118870
- l(3)73Ah (lethal (3) 73Ah): sist<1> PMID:2118870
- l(3)82Fb (lethal (3) 82Fb): l(3)82Fb<2>; l(3)82Fb<1>
- l(3)89Br (lethal (3) 89Br): l(3)89Br<5> PMID:8807299
- l(3)Me10 (lethal (3) Me10): l(3)Me10<1> (somatic clone) PMID:15110045
- lf (little fly): lf<6>
- lola (longitudinals lacking): lola<KO.O> PMID:29212035
- Lrrk (Leucine-rich repeat kinase): Lrrk<unspecified> (female) PMID:18701920
- M(3)80 (Minute (3) 80): M(3)80<1> (heat sensitive) PMID:6795082
- M(3)96CF (Minute (3) 96CF): M(3)96CF<2>
- Mip (Myoinhibiting peptide precursor): Mip<1> PMID:26948873
- mis (misproportioned): mis<1> (male); mis<1> (female)
- ml (minute-like): ml<1>; ml<1> (female)
- mn (manikin): mn<1>
- mod (modulo): mod<L8> (somatic clone) PMID:9718368
- Myb (Myb oncogene-like): Myb<1> (maternal effect)
- na (narrow abdomen): na<har85> PMID:9335606; na<har38> PMID:9335606; na<e04385> PMID:17350263; 1 more
- nAChRalpha1 (nicotinic Acetylcholine Receptor alpha1): nAChRα1<KO.dsRed+> PMID:35575460
- nAChRalpha2 (nicotinic Acetylcholine Receptor alpha2): nAChRα2<KO.dsRed+> PMID:35575460
- nAChRalpha5 (nicotinic Acetylcholine Receptor alpha5): nAChRα5<KO.dsRed+> PMID:35575460
- nAChRbeta3 (nicotinic Acetylcholine Receptor beta3): nAChRβ3<KO.dsRed+> PMID:35575460
- neb (nebbish): neb<k06334> PMID:9152020
- Nop60B (Nucleolar protein at 60B): Nop60B<1> PMID:10087258
- opb (opaque broad): opb<1>
- ovo (ovo): ovo<svb-R9> (somatic clone) PMID:12915226
- Parp1 (Poly-(ADP-ribose) polymerase 1): Parp1<hs.PU> (heat sensitive) PMID:11744702
- Pigmentless (Pigmentless): Pigmentless<1> (female)
- pnr (pannier): pnr<VX6> (medial, somatic clone) PMID:10952895
- pra (prawny abdomen): pra<1>
- Prosbeta2 (Proteasome beta2 subunit): Prosβ2<1> (heat sensitive) PMID:9872961
- Prosbeta6 (Proteasome beta6 subunit): Prosβ6<1> PMID:9872961
- pte (pterygion): pte<1>
- pubescent (pubescent): pubescent<1> (male)
- qm (quemao): qm<15.1> PMID:9611212
- rdt (reduced thorax): rdt<1>
- Rel (Relish): Rel<E20> (conditional) PMID:37471548
- RpS10b (Ribosomal protein S10b): RpS10b<1> PMID:16576931
- rt (rotated abdomen): rt<P> PMID:16219785; rt<P> PMID:2830671; rt<EP571> PMID:16219785
- sha (shavenoid): sha<VAI51> PMID:16322503
- Six4 (Six4): Six4<131> PMID:11470409
- skd (skuld): skd<L7062> (maternal effect) PMID:18083158
- sla (slimma): sla<1>
- sld (slender): sld<1>; sld<pta>
- slm10A (slim at 10A): slm10A<1>
- small-narrow (small narrow): small-narrow<1>
- Sox14 (Sox box protein 14): Sox14<L1> (pharate adult stage) PMID:20803583
- sth (small thin): sth<1>
- sto (stocky): sto<1>
- stt (spotty): stt<1>; stt<2>
- Sxl (Sex lethal): Sxl<M12> (male) PMID:11222155; Sxl<N.Hsp83.lacZ> (male) PMID:10357929; Sxl<f25,M1>
- taw (tawny): taw<1>
- Tig (Tiggrin): Tig<A1> PMID:9521906; Tig<O2> PMID:9521906; Tig<x> PMID:9521906
- Timp (Tissue inhibitor of metalloproteases): Timp<28> PMID:10961449
- tonomacrochaetae (tonomacrochaetae): tonomacrochaetae<1>
- Trxr1 (Thioredoxin reductase 1): Trxr1<G0154> (pharate adult stage)
- tw (twisted): tw<1> PMID:16219785
- unc79 (uncoordinated 79): unc79<f03453> PMID:17350263
- Vang (Van Gogh): Vang<Tbs42> PMID:9725839; Vang<A3> PMID:9725839; Vang<4041> PMID:9725839; 4 more
- vir (virilizer): vir<ts> (heat sensitive) PMID:28305793
- wiser (wings scalloped-eyes rough): wiser<ts1> PMID:18536996
- ws (waisted): ws<1>
- wtw (water wings): wtw<clf> (male); wtw<1> (female, posterior)
- y (yellow): y<2h29> PMID:9649529; y<lh11> PMID:9649529; y<2> (male) PMID:10388823; 20 more

Further genes annotated to more specific terms (219):
ab, abd-A, Altered-abdomen, ano, aos, arm, ash1, ash2, Asx, ATP7, bab1, bab2, bas, bie, Bin1, br, Branchlet, brm, Btk, ca, cad, Catsup, chico, cic, Con,
cos, cpl, crooked-setae, CTCF, CtsL1, ctt, cvw, Cyp301a1, Cyp6t3, cype, dac, dally, Debcl, DENR, Dic61B, Dlish, Dll, Doa, Dp, dpp, ds, Dsp1, dsx, E(z), east,
Eb1, EcR, ef, Efa6, Egfr, egh, Eip93F, endos, esg, exd, Fas2, Fas3, fez, Fili, fj, fkh, frm, frtz, fru, fs(1)M3, fs(2)43Ei, fy, ge, glide, Glut1,
gpp, Grip163, Gug, H, Hel89B, her, hh, hid, hry, Hsc70-4, Hsp60A, hth, Ibf2, in, insv, Iswi, ix, JIL-1, kay, ken, kis, kkv, klar, ksr, l(1)10Ad,
l(1)3Bb, l(1)7Ad, l(2)37Da, l(3)73Cd, l(3)84Db, l(4)102CDj, LanA, lgh, lgs, lin, lin-28, lncRNA:iab4, loco, m, Mad, mc, MED31, meru, Met, mib, mir-8, mod(mdg4), Moe, mor, morgue,
Mp, mr, mwh, mxc, Myo31DF, mys, oc, pAbp, pan, para, pat, patch, Pc, Pcl, PDZ-GEF, pfy, ph-d, ph-p, pho, pi, pic, pil3, pilX, pk, Pka-C1,
pns, Polr2B, polybromo, por, Poxn, prom, ptc, Pvf1, pyd, Q, Rab23, Ras85D, rea, Rga, rn, rp, RpL15, RpS3, rss, rtg, rub, RYBP, Sam-S, sc, scb,
Scm, Scruffy, ScsbetaG, sct, sdk, Ser, sge, Sgp, sim, slpr, sm, smo, split-thorax, sr, sts, stx, Su(var)3-7, sub, Svip, sx, Taf1, tant, tara, telescope, tfc,
thvd, tkd, tra, tra2, Trl, tRNA:Ser-TGA-1-1, trx, tsl, twg, twi, tyn, Ubx, uex, upd1, Utx, Uvrag, v(3)03699, vg, wg
